Gene set: TNF
Species: Homo sapiens
Database: Enrichr library Pfam Domains 2019
Set type: genes whose proteins contain a domain or belong to a family
Resource: https://pfam.xfam.org/

Genes (16):
FASLG TNFSF12 TNFSF15 CD70 LTA LTB TNFSF13 TNFSF8 TNFSF10 TNFSF13B TNF TNFSF11 EDA TNFSF14 CD40LG TNFSF9
